Set: increased apoptosis
Species: Mus musculus (genes given as human orthologs)
Database: Harmonizome dataset MPO Gene-Phenotype Associations
Description: greater than normal programmed cell death (Mammalian Phenotype Ontology, MP_0006042)
Link: http://www.informatics.jax.org/searches/Phat.cgi?id=MP:0006042
Set type: phenotype
Association: gene-phenotype associations from phenotyping studies of knockout mice
Measurement: association by various assays depending on phenotype

Genes (505):
YWHAQ, SPIB, ST14, AIFM1, IL15RA, NABP2, CRIM1, CBS, GATA6, PARK7, CD27, FSHR, HPCA, MUC2, MYMK, CAPRIN1, NPAS4, PELI1, LGALS3, TRAF2, OGG1, KIDINS220, MIS18A, CLPP, SLC8A1,
SALL1, MCM10, MAD2L1, RUNX1, GLMN, IGFBP1, CASP8, INPP5F, BRAF, GJC1, BCL11B, FOXP3, ATF4, RAF1, KAT7, PRICKLE1, BRD2, SRRT, LZTS1, MKS1, SYVN1, CUL4B, EHD4, TTN, THOC1,
CCNI, RAC1, USP10, XRCC2, COL8A2, PARP1, MAD2L2, CX3CR1, RBCK1, SESN2, IL6R, ARIH2, TXN2, ITGB1, JUN, DHX58, GADD45GIP1, TNFRSF18, HIF1A, BCL2L11, UBD, SFN, HEXB, KRAS, TRIM54,
RPS7, CDKN1C, SUMF1, DCN, DAD1, MAFB, CDH4, SIRT7, PTGS2, TNIP1, RNF7, CACNA1A, KAT14, NFE2L2, NFKBID, CACFD1, CXCL12, BUB1B, FKBP8, HAX1, PPARD, ELOA, TFAP2B, CEBPB, ACVR1,
NOVA1, APC, USP4, POLB, FNIP1, CBFB, BAG6, LECT2, SUZ12, RB1, CPAP, NR4A3, RNASEH1, CD200, NCSTN, BRCA2, PAX2, ACTC1, PSEN2, NCOA6, CAST, TAL1, TIMP3, RLN1, PDCD1,
CERS1, KLF10, CCR2, ETV2, TFAM, FXN, PDGFRB, SLC18A1, MAPK1, TULP3, CDK6, SOS1, RHEB, STUB1, ZDHHC17, CUL1, PRKCQ, TP53BP2, SMAD5, PCTP, RPL22, FGF2, CRYAA, FBLIM1, LRP2,
CD28, CTNNB1, TBX1, MAPKAP1, PARL, TLR2, FASLG, MBOAT7, CNR1, HTRA2, RAD54L2, ILF3, FOXI1, BMPR1B, EPOR, PARG, XIRP2, SYNGAP1, OSR1, CDC25A, DUSP1, USP14, BAG3, DCTN1, DOT1L,
WT1, ZBTB17, PARP14, VPS41, DKC1, TPP2, TLX1, SELENON, PNP, NFKBIA, FAIM, RBL2, TNF, XRCC4, PINK1, DDX11, ENTPD5, ANTXR2, GFRA3, GDF11, BCL2L1, CD38, TRAIP, XBP1, CDX2,
POLG, ATR, GSTM5, ERBB3, APAF1, ELAVL4, RET, UGCG, SPINT1, SOD1, FGFRL1, SMAD7, IKBKG, GSTZ1, RRN3, SSBP3, CTCF, BTRC, UBE4B, ALMS1, STK40, GCLC, PKD2, DAXX, NFKB2,
CXADR, SERPINB9, HLTF, MERTK, CYP19A1, NOTCH1, EPO, RELA, DNMT3B, BRCA1, SHARPIN, ADAR, SLC20A1, GCLM, CHEK1, MEIOB, HSPA1B, ERCC1, INSM1, STAT6, SEC61A1, KDM2B, SSR3, ILK, REST,
UBR5, EDAR, REL, KIF14, MAP2K5, CHD8, TCOF1, SH3BP2, XRCC6, G6PD, IVNS1ABP, EPM2A, NCKAP1, B3GNT2, GRIA2, IQGAP2, PEX11B, BIRC6, SLC29A3, RNF8, ZDHHC13, PRKCD, MDM4, PKP3, PLP1,
FAS, DIDO1, HAND2, PRKDC, ASXL1, RASA1, PAK4, SOD2, BECN1, PTGS1, SELENOP, FGF10, POU3F3, LDLR, PAXIP1, DRD2, BMP4, GNL3, CCBE1, STAT3, RBBP6, SLC18A2, MPG, ETS1, VCL,
IL6, GRN, CHRNA7, NHEJ1, TIGAR, AKT3, HTT, DHX9, MSRB3, VEGFA, FCMR, PRNP, TUBB2B, FRAS1, CORO1A, EYA1, PLCG2, HDAC2, KMT2B, UBR2, MYD88, TFAP2D, MUC5B, LGR4, SARM1,
TP63, CDC20, HUS1, CD3G, MAPK14, NTRK2, KRT17, LEMD3, APC2, PSEN1, RAD51, BDNF, CTNNBIP1, AMN, SHH, TOPBP1, ING2, KIF20B, MAP3K1, ADCYAP1, CD3E, CITED2, G2E3, SEC23B, SLC22A3,
CASP3, CHI3L1, USP22, TERC, NOS3, LRRK2, KAT2A, MECP2, KDM1A, STK4, SIX1, CDK7, TRPV5, VASN, NOTCH2, DNMT1, PRKN, FBXL5, TP53, LAMA1, APEX1, COPS6, DNM1L, ERF, NPM1,
CDK11A, RORC, SMG1, RGN, NFYA, CALCRL, IKBKB, GATA4, TSC1, NRIP1, AMER1, CIT, CDH5, KCNJ6, PAFAH1B1, BLNK, CHD7, ARID3B, ZBTB18, POU2AF1, GBA2, CX3CL1, KITLG, CALR, ING1,
FAT4, MYC, FOS, PIP, LIG4, KCNMA1, FKTN, GPX1, DCAF1, BMPR1A, NFAT5, BCL2, G3BP1, CDCA8, NFKB1, DCK, USE1, PITX3, BRD1, SEPTIN9, STAT1, IGF1, MAP2K4, GPX7, GAL,
C1QA, SYK, NCOA5, HSPA1A, CCDC47, LIN7C, MRTFA, CD22, STIP1, TP73, SLC40A1, TSC2, GLIS2, TERT, FOXA1, LYNX1, PAX8, GREM1, TPT1, HYOU1, UPF1, TJP2, AURKB, RPS6KA5, TFRC,
MCPH1, SOX11, PKHD1, LEPR, COPS5, TBX4, S1PR1, ASTN1, RRM2B, COQ9, HELLS, PTHLH, UCP2, RBX1, TCAP, PKNOX1, MYCN, NOG, XRCC5, ADM, ITGA1, BSX, ARHGAP1, CFLAR, HMOX1,
CDK5RAP2, PTPRC, FOXA2, LBR, ID1, NBN, IL10, MPI, IL34, KIFAP3, NOL3, TWSG1, NR1H4, ESR2, PNPLA6, HNF4A, NEUROD1, ATP7A, DDX17, RB1CC1, PDGFRA, BBS1, CUL3, LAMA5, POR,
MAPK7, PTPMT1, GLMP, EMX2, MAPK8
